# Midline central nervous system lipomas

Organism: Homo sapiens
Source: Human Phenotype Ontology gene annotations

Genes with this phenotype in their diseases (1):
- ZSWIM6 (zinc finger SWIM-type containing 6): Acromelic frontonasal dysplasia (ORPHA:1827, very frequent); acromelic frontonasal dysostosis (OMIM:603671, 6/8)

Further genes annotated to more specific terms (3):
ALX3, ALX1, ALDH3A2

Identifier: HP:0006866
Synonyms: Midline CNS lipomas
Parent terms: is a Multiple central nervous system lipomas
Child terms with annotated genes: Pericallosal lipoma (4)
